Disease: Leber congenital amaurosis 1
Species: Rattus norvegicus
Database: Rat Genome Database disease ontology annotations
Description: A Leber congenital amaurosis characterized by severe cone-rod dystrophy with photophobia, high hyperopia, and poor but stable vision with no visual improvement and that has material basis in mutation in the GUCY2D gene on chromosome 17p13.
Identifier: DOID:0110078
Synonyms: amaurosis congenita of Leber I; amaurosis congenita of Leber, type 1; CRB; LCA1; Leber congenital amaurosis, type 1
Parent terms: is a autosomal recessive disease; is a Leber congenital amaurosis
Evidence codes: ISO sequence orthology; ISS sequence or structural similarity

Genes annotated directly (9):
- Crb1 (crumbs cell polarity complex component 1): ISO from ClinVar PMID:10508521
- Crx (cone-rod homeobox): ISO from ClinVar PMID:28492532
- Lrat (lecithin retinol acyltransferase): ISO from ClinVar PMID:25324289
- Tulp1 (TUB like protein 1): ISO from ClinVar PMID:17620573
- Prom1 (prominin 1): ISO from ClinVar PMID:17605048
- Gucy2e (guanylate cyclase 2E): ISO from CTD; ISO from OMIM; ISO from ClinVar PMID:10527670; 1 more
- Lca5 (lebercilin LCA5): ISO from ClinVar PMID:17576681
- Aipl1 (AIP like 1 HSP90 co-chaperone): ISO from ClinVar PMID:10873396
- Rpgrip1 (RPGR interacting protein 1): ISO from ClinVar PMID:17576681
